Organism: Mus musculus
Source: Gene Ontology annotations
Aspect: biological process
Evidence codes: IMP mutant phenotype

Genes annotated directly (1):
- Ctsh (cathepsin H): involved in, IMP PMID:17500053

Further genes annotated to more specific terms (2):
- Celsr1 (cadherin, EGF LAG seven-pass G-type receptor 1)
- Vangl2 (VANGL planar cell polarity 2)

GO term: dichotomous subdivision of terminal units involved in lung branching
The process in which a lung bud bifurcates.
Identifier: GO:0060448
Synonyms: bud bifurcation involved in lung branching
Parent terms: is a dichotomous subdivision of an epithelial terminal unit; part of epithelial tube branching involved in lung morphogenesis
Child terms with annotated genes: orthogonal dichotomous subdivision of terminal units involved in lung branching morphogenesis (2); planar dichotomous subdivision of terminal units involved in lung branching morphogenesis (2)
